regulation of sodium ion transmembrane transport
Rattus norvegicus, Gene Ontology annotations

Any process that modulates the frequency, rate or extent of sodium ion transmembrane transport.

Identifier: GO:1902305
Synonyms: regulation of sodium ion membrane transport
Parent terms: is a regulation of sodium ion transport; is a regulation of monoatomic cation transmembrane transport
Regulates: regulates sodium ion transmembrane transport
Child terms with annotated genes: negative regulation of sodium ion transmembrane transport (13); positive regulation of sodium ion transmembrane transport (18); regulation of sodium ion export across plasma membrane (12); regulation of sodium ion import across plasma membrane (8); regulation of sodium ion transmembrane transporter activity (4)
Aspect: biological process
Evidence codes: IDA direct assay; IEA electronic annotation; ISO sequence orthology; ISS sequence or structural similarity

Genes annotated directly (3):
- Bpifa1 (BPI fold containing family A, member 1): involved in, ISS; ISO
- Fgf12 (fibroblast growth factor 12): involved in, IDA PMID:12401812
- Scn5a (sodium voltage-gated channel alpha subunit 5): involved in, ISS; ISO

Genes annotated directly: involved in, IEA; ISO (5):
- Rangrf (RAN guanine nucleotide release factor)
- Dmd (dystrophin)
- Snta1 (syntrophin, alpha 1)
- Cav3 (caveolin 3)
- Nedd4l (NEDD4 like E3 ubiquitin protein ligase)

Genes annotated directly: involved in, ISO (5):
Fxyd1, Ptpn3, Scn1b, Slmap, Wnk1

Further genes annotated to more specific terms (26):
- Agrn (agrin)
- Ank3 (ankyrin 3)
- Arf1 (ARF GTPase 1)
- Atp1b1 (ATPase Na+/K+ transporting subunit beta 1)
- Atp1b2 (ATPase Na+/K+ transporting subunit beta 2)
- Atp1b3 (ATPase Na+/K+ transporting subunit beta 3)
- Camk2d (calcium/calmodulin-dependent protein kinase II delta)
- Chp1 (calcineurin-like EF-hand protein 1)
- Commd1 (copper metabolism domain containing 1)
- Drd3 (dopamine receptor D3)
- Fgf13 (fibroblast growth factor 13)
- Fxyd2 (FXYD domain-containing ion transport regulator 2)
- Fxyd3 (FXYD domain-containing ion transport regulator 3)
- Fxyd4 (FXYD domain-containing ion transport regulator 4)
- Fxyd5 (FXYD domain-containing ion transport regulator 5)
- Fxyd6 (FXYD domain-containing ion transport regulator 6)
- Fxyd7 (FXYD domain-containing ion transport regulator 7)
- Mir192 (microRNA 192)
- Mir24-1 (microRNA 24-1)
- Mir24-2 (microRNA 24-2)
- Mir448 (microRNA 448)
- Nos1 (nitric oxide synthase 1)
- Osr1 (odd-skipped related transcription factor 1)
- Pcsk9 (proprotein convertase subtilisin/kexin type 9)
- Prss8 (serine protease 8)
- Stk39 (serine threonine kinase 39)
